Organism: Mus musculus
Source: Mouse Genome Informatics, Mammalian Phenotype annotations of single-gene genotypes

Genes whose perturbation gives this phenotype (1):
- Plg (plasminogen): Plg<tm1Jld>/Plg<tm1Jld> PMID:8929539

Phenotype: duodenal ulcer
a lesion on the mucosal surface of the duodenum, usually produced by the sloughing of inflammatory necrotic tissue
Identifier: MP:0003273
Synonyms: Curling ulcer
Parent terms: is a abnormal duodenum morphology; is a peptic ulcer
